Organism: Rattus norvegicus
Source: Rat Genome Database disease ontology annotations
Evidence codes: ISO sequence orthology; ISS sequence or structural similarity

Genes annotated directly (46):
- Actg1 (actin, gamma 1): ISO from ClinVar PMID:25741868
- Armc9 (armadillo repeat containing 9): ISO from ClinVar PMID:17576681
- Arx (aristaless related homeobox): ISO from ClinVar PMID:25741868; ISS from MouseDO
- Aspm (assembly factor for spindle microtubules): ISO from ClinVar PMID:19028728
- Basp1 (brain abundant, membrane attached signal protein 1): ISO from ClinVar
- Ccnd2 (cyclin D2): ISO from ClinVar PMID:25741868
- Celsr1 (cadherin, EGF LAG seven-pass G-type receptor 1): ISO from ClinVar PMID:25741868
- Cep85l (centrosomal protein 85-like): ISO from ClinVar PMID:25741868
- Col4a2 (collagen type IV alpha 2 chain): ISO from ClinVar PMID:22209247
- Ctdp1 (CTD phosphatase subunit 1): ISO from ClinVar PMID:14517542
- Ctnna2 (catenin alpha 2): ISO from CTD PMID:30013181
- Ctu2 (cytosolic thiouridylase subunit 2): ISO from ClinVar PMID:25741868
- Dag1 (dystroglycan 1): ISS from MouseDO
- Dcx (doublecortin): ISO from ClinVar PMID:11175293; ISS from MouseDO
- Dync1h1 (dynein cytoplasmic 1 heavy chain 1): ISO from ClinVar PMID:21076407
- Ecel1 (endothelin converting enzyme-like 1): ISO from ClinVar PMID:28492532
- Ercc4 (ERCC excision repair 4, endonuclease catalytic subunit): ISO from ClinVar PMID:17183314
- Gys2 (glycogen synthase 2): ISO from ClinVar PMID:28492532
- Kat6b (lysine acetyltransferase 6B): ISO from ClinVar PMID:22265014
- Kcnh1 (potassium voltage-gated channel subfamily H member 1): ISO from ClinVar PMID:25741868
- Kif2a (kinesin family member 2A): ISO from ClinVar PMID:25741868
- Lamb1 (laminin subunit beta 1): ISO from CTD; ISO from ClinVar PMID:25741868
- Lonp1 (lon peptidase 1, mitochondrial): ISO from ClinVar PMID:25741868
- Lztr1 (leucine zipper like post translational regulator 1): ISO from ClinVar PMID:24362817
- Macf1 (microtubule-actin crosslinking factor 1): ISO from ClinVar PMID:30471716
- Mecp2 (methyl CpG binding protein 2): ISO from ClinVar PMID:25741868
- Myh11 (myosin heavy chain 11): ISO from ClinVar PMID:18391202
- Nde1 (nudE neurodevelopment protein 1): ISO from CTD; ISO from ClinVar PMID:18391202
- Nusap1 (nucleolar and spindle associated protein 1): ISO from ClinVar PMID:25741868
- Pafah1b1 (platelet-activating factor acetylhydrolase 1b, regulatory subunit 1): ISO from CTD; ISO from ClinVar PMID:10441340; ISS from MouseDO | severity, ISO PMID:11115846
- Pdzd2 (PDZ domain containing 2): ISO from ClinVar PMID:25741868
- Pex5 (peroxisomal biogenesis factor 5): ISO from ClinVar PMID:25741868
- Pomgnt1 (protein O-linked mannose N-acetylglucosaminyltransferase 1 (beta 1,2-)): ISO PMID:17559086
- Pomt1 (protein-O-mannosyltransferase 1): ISO PMID:17559086
- Pomt2 (protein-O-mannosyltransferase 2): ISO PMID:17559086
- Reln (reelin): ISO from ClinVar
- Rttn (rotatin): ISO from ClinVar PMID:25741868
- Stx7 (syntaxin 7): ISO from ClinVar PMID:26395554
- Tmtc3 (transmembrane O-mannosyltransferase targeting cadherins 3): ISO from CTD
- Tuba1a (tubulin, alpha 1A): ISO from ClinVar PMID:17218254; ISO PMID:17584854; ISO from ClinVar PMID:18414213; 1 more
- Tubb2b (tubulin, beta 2B class IIb): ISO from ClinVar PMID:23001566
- Tubb3 (tubulin, beta 3 class III): ISO from ClinVar
- Tubb5 (tubulin, beta 5 class I): ISO from ClinVar PMID:25741868
- Tubg1 (tubulin, gamma 1): ISO from ClinVar PMID:25741868
- Usp14 (ubiquitin specific peptidase 14): ISO from ClinVar PMID:25741868
- Wdr81 (WD repeat domain 81): ISO from ClinVar PMID:25741868

Further genes annotated to more specific terms (31):
- Actb (actin, beta)
- Aqp4 (aquaporin 4)
- B3galnt2 (beta-1,3-N-acetylgalactosaminyltransferase 2)
- B4gat1 (beta-1,4-glucuronyltransferase 1)
- Cacnb1 (calcium voltage-gated channel auxiliary subunit beta 1)
- Cdk5 (cyclin-dependent kinase 5)
- Cit (citron rho-interacting serine/threonine kinase)
- Col4a1 (collagen type IV alpha 1 chain)
- Cpap (centrosome assembly and centriole elongation protein)
- Cradd (CARD and death domain containing adaptor protein)
- Crppa (CDP-L-ribitol pyrophosphorylase A)
- Ddx3x (DEAD-box helicase 3, X-linked)
- Dph1 (diphthamide biosynthesis 1)
- Fkrp (fukutin related protein)
- Fktn (fukutin)
- Gmppb (GDP-mannose pyrophosphorylase B)
- Hic1 (HIC ZBTB transcriptional repressor 1)
- Katnb1 (katanin regulatory subunit B1)
- Large1 (LARGE xylosyl- and glucuronyltransferase 1)
- Mnt (MAX network transcriptional repressor)
- Myo1c (myosin 1C)
- Nkx2-5 (NK2 homeobox 5)
- Pidd1 (p53-induced death domain protein 1)
- Pms2 (PMS1 homolog 2, mismatch repair system component)
- Pomgnt2 (protein O-linked mannose N-acetylglucosaminyltransferase 2 (beta 1,4-))
- Pomk (protein-O-mannose kinase)
- Rxylt1 (ribitol xylosyltransferase 1)
- Tp73 (tumor protein p73)
- Tspan1 (tetraspanin 1)
- Tubgcp2 (tubulin gamma complex component 2)
- Ywhae (tyrosine 3-monooxygenase/tryptophan 5-monooxygenase activation protein, epsilon)

Disease: lissencephaly
A congenital nervous system abnormality characterized by the absence of folds in the cerebral cortex and caused_by defective neuronal migration during the 12th to 24th weeks of gestation.
Identifier: DOID:0050453
Synonyms: agyria; broad gyri of cerebrum; ILS; large gyri of cerebrum; lissencephalia; Lissencephalies
Parent terms: is a congenital nervous system abnormality; is a Malformations of Cortical Development, Group II
Child terms with annotated genes: Baraitser-Winter syndrome (2); Miller-Dieker lissencephaly syndrome (6); Norman-Roberts syndrome (1); primary ciliary dyskinesia 47 and lissencephaly (1); autosomal recessive intellectual developmental disorder 34 (1); autosomal recessive intellectual developmental disorder 75 (1); complex cortical dysplasia with other brain malformations 15 (1); lissencephaly 9 with complex brainstem malformation (1); lissencephaly 10 (1); leukoencephalopathy with variable cortical brain malformations and/or hydrocephalus (1); lissencephaly 7 with cerebellar hypoplasia (1); lissencephaly 3 (4); lissencephaly 8 (1); microlissencephaly (5); lissencephaly 1 (4); X-linked lissencephaly 2 (1); X-linked lissencephaly 1 (2); Lissencephaly and Agenesis of Corpus Callosum (1); Cobblestone Lissencephaly (21); Classical Lissencephalies and Subcortical Band Heterotopias (3)
